GO term: ribosomal protein S6 kinase activity
Species: Candida parapsilosis CDC317
Database: Gene Ontology annotations
Description: Catalysis of the reaction: ribosomal protein S6 + ATP = ribosomal protein S6 phosphate + ATP.
Identifier: GO:0004711
Parent terms: is a protein serine/threonine kinase activity
Aspect: molecular function
Evidence codes: IEA electronic annotation

Genes annotated directly (1):
- CPAR2_301780 (putative protein kinase): enables, IEA
